# PHENETICILLIN

Organism: Homo sapiens
Source: Probes & Drugs

Targets (7):
- DACA: inhibitor; drug target
- DACB: inhibitor; drug target
- DACC: inhibitor; drug target
- FTSI: inhibitor; drug target
- MRCA: inhibitor; drug target
- MRCB: inhibitor; drug target
- MRDA: inhibitor; drug target
